Organism: Drosophila melanogaster
Source: Gene Ontology annotations
Aspect: biological process
Evidence codes: IDA direct assay; IMP mutant phenotype; ISM sequence model; ISS sequence or structural similarity

Genes annotated directly (21):
- Acp62F (Accessory gland protein 62F): involved in, IDA PMID:11805057; IMP PMID:18245332
- casp (caspar): involved in, IMP PMID:17050695
- hh (hedgehog): involved in, IDA (has input ci) PMID:9215627
- nec (necrotic): involved in, IMP PMID:10489372
- Sfp23F (Seminal fluid protein 23F): involved in, ISM PMID:18666829
- Sfp24Ba (Seminal fluid protein 24Ba): involved in, ISM PMID:18666829
- Spn27A (Serpin 27A): involved in, IDA PMID:12408809
- Spn28B (Serpin 28B): involved in, ISM PMID:19849829
- Spn28Da (Serpin 28Da): involved in, ISM PMID:19849829
- Spn28Dc (Serpin 28Dc): involved in, IMP PMID:18801354; ISM PMID:19849829
- Spn28F (Serpin 28F): involved in, ISS PMID:15345744
- Spn38F (Serpin 38F): involved in, ISS PMID:15345744
- Spn42Db (Serpin 42Db): involved in, ISM PMID:19849829
- Spn42Dc (Serpin 42Dc): involved in, ISM PMID:19849829
- Spn42Dd (Serpin 42Dd): involved in, ISM PMID:19849829
- Spn42De (Serpin 42De): involved in, ISM PMID:19849829
- Spn43Aa (Serpin 43Aa): involved in, ISM PMID:19849829
- Spn55B (Serpin 55B): involved in, IDA PMID:10692585
- Spn77Ba (Serpin 77Ba): involved in, ISM PMID:19849829
- Spn88Ea (Serpin 88Ea): involved in, IMP PMID:19581577; ISM PMID:19849829
- Spn88Eb (Serpin 88Eb): involved in, ISM PMID:19849829

Further genes annotated to more specific terms (2):
Spn42Da, Timp

GO term: negative regulation of proteolysis
Any process that stops, prevents, or reduces the frequency, rate or extent of the hydrolysis of a peptide bond or bonds within a protein.
Identifier: GO:0045861
Synonyms: down regulation of proteolysis; down-regulation of proteolysis; downregulation of proteolysis; negative regulation of peptidolysis
Parent terms: is a regulation of proteolysis; is a negative regulation of protein metabolic process
Regulates: negatively regulates proteolysis
Child terms with annotated genes: negative regulation of protein processing (1); negative regulation of membrane protein ectodomain proteolysis (1)
